negative regulation of nuclear-transcribed mRNA poly(A) tail shortening
Mus musculus, Gene Ontology annotations

Any process that decreases the frequency, rate or extent of poly(A) tail shortening of a nuclear-transcribed mRNA. Poly(A) tail shortening is the decrease in length of the poly(A) tail of an mRNA from full length to an oligo(A) length.

Identifier: GO:0060212
Parent terms: is a regulation of nuclear-transcribed mRNA poly(A) tail shortening; is a negative regulation of nuclear-transcribed mRNA catabolic process, deadenylation-dependent decay
Regulates: negatively regulates nuclear-transcribed mRNA poly(A) tail shortening
Aspect: biological process
Evidence codes: IEA electronic annotation; ISO sequence orthology; ISS sequence or structural similarity

Genes annotated directly (3):
- Tent4b (terminal nucleotidyltransferase 4B): involved in, ISS; ISO
- Tent4a (terminal nucleotidyltransferase 4A): involved in, ISS; IEA; ISO
- Tob1 (transducer of ErbB-2.1): involved in, ISS; IEA; ISO
